Organism: Drosophila melanogaster
Source: FlyEnrichr library GO Biological Process 2018
Set type: genes annotated to a Gene Ontology biological process

Genes (113):
alph, alphaSnap, ara, Arf1, Arf6, ArfGAP3, arm, Arpc1, arr, Asap, ast, ato, aux, ave, beat-Ia, bi, caup, Cbl, ci, cic, cindr, crb, CSN8, Cul3, Cyfip,
DCTN1-p150, dome, dpp, Dref, ds, dsh, ec, Efa6, eff, Egfr, Egm, ex, ey, eya, eyg, Fas2, fng, foxo, frc, fred, fz, fzr, gl, hbs, hh,
hop, hpo, Hrb87F, Hrb98DE, Hs3st-B, hyx, Khc, kibra, kirre, klar, Lam, lz, M6, Mad, Mer, mirr, Mitf, N, nej, Nepl15, Nhe2, Ns2, oc, Opa1, Optix,
p120ctn, pelo, pn, Prim2, pros, ptc, put, pyd, Rab11, Rab6, RacGAP84C, rdx, Rho1, rst, ru, run, sav, sax, SCAR, sd, shg, shn, siz, smo, sns,
so, Spf45, sty, sw, Ten-m, tkv, tll, tsr, upd1, Vav, vg, wg, wls

Set: eye morphogenesis (GO:0048592)
